# developmental and epileptic encephalopathy 71

Organism: Xenopus laevis
Source: Alliance of Genome Resources disease annotations
Evidence codes: IEA electronic annotation

A developmental and epileptic encephalopathy characterized by early neonatal refractory seizures, respiratory failure, structural brain abnormalities and cerebral edema, with death within weeks after birth that has material basis in homozygous or compound heterozygous mutation in GLS on chromosome 2q32.2.

Associated genes (2):
- gls.L (glutaminase L homeolog): implicated via orthology, IEA based on GLS (Hsa)
- gls.S (glutaminase S homeolog): implicated via orthology, IEA based on GLS (Hsa)

Identifier: DOID:0112207
Synonyms: DEE71; early infantile epileptic encephalopathy 71; EIEE71; glutaminase deficiency with neonatal epileptic encephalopathy
Parent terms: is a early infantile epileptic encephalopathy; is a autosomal recessive disease; is a developmental and epileptic encephalopathy; is a neonatal respiratory failure
